head morphogenesis (GO:0060323)
Danio rerio, FishEnrichr library GO Biological Process GeneRIF Predicted zscore

Set type: genes predicted for the term from their co-expression with genes already linked to it

Genes (57):
nog2, ajuba, mmp14b, crip2, dusp6, fosab, wls, clu, adgrg6, rpl36, etv4, ryk, serpine1, ccdc80, spry4, dlx5a, crabp2b, crispld2, sdc4, socs3a, mmp14a, jun, ackr3b, yap1, gpc4,
wnt2, septin9a, dpt, sdc2, cxcl18b, plod1a, tcf21, egr2b, nanos1, itgb1a, jdp2b, arf5, mdka, rasl11b, dlx3b, mmp2, cav1, acvrl1, boc, amotl2a, sfrp5, id1, ube2ia, foxc1b, utp25,
pard6gb, cavin1b, tars1, creb3l2, selenon, fgf10a, s1pr1
